Organism: Homo sapiens
Source: miEAA, NPInter mature

microRNAs (1):
- hsa-miR-483-3p

microRNA set: DACT3
